Organism: Danio rerio
Source: Gene Ontology annotations
Aspect: molecular function
Evidence codes: IEA electronic annotation

Genes annotated directly (2):
- gck: enables, IEA
- hkdc1: enables, IEA

GO term: hexokinase activity
Catalysis of the reaction: ATP + D-hexose = ADP + D-hexose 6-phosphate.
Identifier: GO:0004396
Parent terms: is a phosphotransferase activity, alcohol group as acceptor; is a carbohydrate kinase activity
Child terms with annotated genes: glucokinase activity (2); fructokinase activity (2); mannokinase activity (1)
